Cell type: Glia cells, Retina
Species: Danio rerio
Database: singleCellBase
Subtypes: Radial glia cells
Papers: Unifying developmental programs for embryonic and postembryonic neurogenesis in the zebrafish retina
Tissue: Retina

Markers, PMID 32467236 (1):
- fabp7a (fatty acid binding protein 7, brain, a)
